# calcium ion transmembrane transport

Organism: Danio rerio
Source: Gene Ontology annotations
Aspect: biological process
Evidence codes: IBA biological aspect of ancestor; IDA direct assay; IEA electronic annotation; ISS sequence or structural similarity

A process in which a calcium ion is transported from one side of a membrane to the other by means of some agent such as a transporter or pore.

Genes annotated directly (7):
- trpm2 (transient receptor potential cation channel, subfamily M, member 2): involved in, IDA PMID:30250252; IBA; IEA
- slc24a2b (solute carrier family 24 member 2b): involved in, IBA; IEA
- tmco1 (transmembrane and coiled-coil domains 1): involved in, IDA PMID:27212239
- pkd2 (polycystic kidney disease 2): involved in, ISS
- grin1a (glutamate ionotropic receptor NMDA type subunit 1a): involved in, IDA PMID:32245827; IEA
- slc24a1 (solute carrier family 24 member 1): involved in, IBA; IEA
- grin1b (glutamate ionotropic receptor NMDA type subunit 1b): involved in, IDA PMID:32245827; IEA

Genes annotated directly: involved in, IEA (74):
- ryr2b (ryanodine receptor 2b (cardiac))
- cacna1ha (calcium voltage-gated channel subunit alpha1 Ha)
- trpc5b (transient receptor potential cation channel, subfamily C, member 5b)
- tmc2b (transmembrane channel-like 2b)
- cacnb3b (calcium voltage-gated channel auxiliary subunit beta 3b)
- tmbim1a (transmembrane BAX inhibitor motif containing 1a)
- ryr1b (ryanodine receptor 1b (skeletal))
- trpm1a (transient receptor potential cation channel, subfamily M, member 1a)
- cachd1 (cache domain containing 1)
- orai1b (ORAI calcium release-activated calcium modulator 1b)
- cacng8b (calcium voltage-gated channel auxiliary subunit gamma 8b)
- cacna1c (calcium voltage-gated channel subunit alpha1 C)
- cacng1b (calcium voltage-gated channel auxiliary subunit gamma 1b)
- itpr2 (inositol 1,4,5-trisphosphate receptor, type 2)
- pkd1l3 (polycystic kidney disease 1-like 3)
- tmbim4 (transmembrane BAX inhibitor motif containing 4)
- itpr1b (inositol 1,4,5-trisphosphate receptor, type 1b)
- atp2c1 (ATPase secretory pathway Ca2+ transporting 1)
- slc24a2a (solute carrier family 24 member 2a)
- cax2 (cation/H+ exchanger protein 2)
- cacna1db (calcium voltage-gated channel subunit alpha1 Db)
- cacng4b (calcium voltage-gated channel auxiliary subunit gamma 4b)
- ryr3 (ryanodine receptor 3)
- cacna1aa (calcium voltage-gated channel subunit alpha1 Aa)
- trpm5 (transient receptor potential cation channel, subfamily M, member 5)
- atp2b3b (ATPase plasma membrane Ca2+ transporting 3b)
- atp2a2a (ATPase sarcoplasmic/endoplasmic reticulum Ca2+ transporting 2a)
- ryr1a (ryanodine receptor 1a (skeletal))
- cacna1da (calcium voltage-gated channel subunit alpha1 Da)
- atp2b2 (ATPase plasma membrane Ca2+ transporting 2)
- cacna1ea (calcium voltage-gated channel subunit alpha1 Ea)
- tmc2a (transmembrane channel-like 2a)
- trpc7b (transient receptor potential cation channel, subfamily C, member 7b)
- ryr2a (ryanodine receptor 2a (cardiac))
- faim2b (Fas apoptotic inhibitory molecule 2b)
- trpc7a (transient receptor potential cation channel, subfamily C, member 7a)
- si:ch211-284o19.8 (si:ch211-284o19.8)
- cacna2d3a (calcium voltage-gated channel auxiliary subunit alpha2delta 3a)
- cacng8a (calcium voltage-gated channel auxiliary subunit gamma 8a)
- cacnb1 (calcium voltage-gated channel auxiliary subunit beta 1)
- cacna1sa (calcium voltage-gated channel subunit alpha1 Sa)
- cacna1g (calcium voltage-gated channel subunit alpha1 G)
- cacng6b (calcium voltage-gated channel auxiliary subunit gamma 6b)
- trpc4a (transient receptor potential cation channel, subfamily C, member 4a)
- cacna1eb (calcium voltage-gated channel subunit alpha1 Eb)
- cacnb2a (calcium voltage-gated channel auxiliary subunit beta 2a)
- orai2 (ORAI calcium release-activated calcium modulator 2)
- cacna1bb (calcium voltage-gated channel subunit alpha1 Bb)
- cacna1ia (calcium voltage-gated channel subunit alpha1 Ia)
- cacng7a (calcium voltage-gated channel auxiliary subunit gamma 7a)
- cacnb3a (calcium voltage-gated channel auxiliary subunit beta 3a)
- atp2a2b (ATPase sarcoplasmic/endoplasmic reticulum Ca2+ transporting 2b)
- cacng3b (calcium voltage-gated channel auxiliary subunit gamma 3b)
- cacna1hb (calcium voltage-gated channel subunit alpha1 Hb)
- cacnb2b (calcium voltage-gated channel auxiliary subunit beta 2b)
- atp2b1a (ATPase plasma membrane Ca2+ transporting 1a)
- cacng2b (calcium voltage-gated channel auxiliary subunit gamma 2b)
- atp2b1b (ATPase plasma membrane Ca2+ transporting 1b)
- cacna2d2b (calcium voltage-gated channel auxiliary subunit alpha2delta 2b)
- cacna1ab (calcium voltage-gated channel subunit alpha1 Ab)
- cacna1fa (calcium voltage-gated channel subunit alpha1 Fa)
- tmc1 (transmembrane channel-like 1)
- zgc:110410 (zgc:110410)
- itpr3 (inositol 1,4,5-trisphosphate receptor, type 3)
- pkd2l1 (polycystic kidney disease 2-like 1)
- atp2b3a (ATPase plasma membrane Ca2+ transporting 3a)
- cacna1ib (calcium voltage-gated channel subunit alpha1 Ib)
- grinab (glutamate ionotropic receptor NMDA type subunit associated protein 1b)
- tmbim6 (transmembrane BAX inhibitor motif containing 6)
- cacna1fb (calcium voltage-gated channel subunit alpha1 Fb)
- cacng5a (calcium voltage-gated channel auxiliary subunit gamma 5a)
- itpr1a (inositol 1,4,5-trisphosphate receptor, type 1a)
- trpc6a (transient receptor potential cation channel, subfamily C, member 6a)
- cacna1ba (calcium voltage-gated channel subunit alpha1 Ba)

Genes annotated directly: involved in, IBA (8):
atp2a1l, atp2a3, p2rx3b, p2rx5, si:dkey-28b4.8, slc24a3, slc24a4a, slc24a4b

Genes annotated directly: involved in, IEA; IBA (5):
- trpc6b (transient receptor potential cation channel, subfamily C, member 6b)
- trpc5a (transient receptor potential cation channel, subfamily C, member 5a)
- trpc3 (transient receptor potential cation channel, subfamily C, member 3)
- trpc2a (transient receptor potential cation channel subfamily C member 2a)
- trpc4b (transient receptor potential cation channel, subfamily C, member 4b)

Further genes annotated to more specific terms (28):
- bcl2l16 (BCL2 like 16)
- htr2aa (5-hydroxytryptamine receptor 2Aa)
- htr2cl2 (5-hydroxytryptamine (serotonin) receptor 2C, G protein-coupled-like 2)
- letm1 (leucine zipper and EF-hand containing transmembrane protein 1)
- mcu (mitochondrial calcium uniporter)
- mcur1 (mitochondrial calcium uniporter regulator 1)
- micu1 (mitochondrial calcium uptake 1)
- micu2 (mitochondrial calcium uptake 2)
- micu3a (mitochondrial calcium uptake 3a)
- micu3b (mitochondrial calcium uptake 3b)
- mlnl (motilin-like)
- plcb3 (phospholipase C, beta 3 (phosphatidylinositol-specific))
- plcb4a (phospholipase C, beta 4a)
- plce1 (phospholipase C, epsilon 1)
- plch2b (phospholipase C, eta 2b)
- plcl1 (phospholipase C like 1)
- plcl2 (phospholipase C like 2)
- ryk (receptor like tyrosine kinase)
- si:ch211-266g18.10 (si:ch211-266g18.10)
- slc8a2b (solute carrier family 8 member 2b)
- slc8a3 (solute carrier family 8 member 3)
- smdt1a (single-pass membrane protein with aspartate-rich tail 1a)
- smdt1b (single-pass membrane protein with aspartate-rich tail 1b)
- tmem38a (transmembrane protein 38A)
- tmem65 (transmembrane protein 65)
- trpv4 (transient receptor potential cation channel, subfamily V, member 4)
- trpv6 (transient receptor potential cation channel, subfamily V, member 6)
- wnt5b (wingless-type MMTV integration site family, member 5b)

Identifier: GO:0070588
Synonyms: calcium ion membrane transport; transmembrane calcium transport
Parent terms: is a calcium ion transport; is a monoatomic cation transmembrane transport
Child terms with annotated genes: mitochondrial calcium ion transmembrane transport (11); calcium ion transmembrane import into cytosol (26); calcium ion export across plasma membrane (3)
